microRNA set: GO0045719 negative regulation of glycogen biosynthetic process
Species: Mus musculus
Database: miEAA, miRWalk GO mature

microRNAs (6):
mmu-miR-17-5p, mmu-miR-19b-3p, mmu-miR-223-3p, mmu-miR-301b-3p, mmu-miR-30e-5p, mmu-miR-758-3p
